neurofibromatosis 1
Drosophila melanogaster, Alliance of Genome Resources disease annotations

A neurofibromatosis characterized by multiple cafe-au-lait macules, skin fold freckling, neurofibromas, optic gliomas, Lisch nodules or choroidal abnormalities in the eye, or a specific bone abnormality that has material basis in the NF1 gene on chromosome 17q11.2. Bone abnormalities include a distinctive osseous lesion such as sphenoid dysplasia, anterolateral bowing of the tibia, or pseudarthrosis of a long bone.

Identifier: DOID:0111253
Synonyms: molluscum fibrosum; neurofibromatoses type I; neurofibromatosis I; neurofibromatosis type 1; neurofibromatosis type I; NF1
Parent terms: is a neurofibromatosis
Child terms with annotated genes: spinal neurofibromatosis (1)
Evidence codes: IEA electronic annotation

Associated genes (1):
- Nf1 (Neurofibromin 1): implicated, CEA (P{TRiP.JF01866}unspecified) PMID:29590612; CEA (P{lacW}Nf1<P2>) PMID:10706287; CEA (Nf1<C1>) PMID:37593040; 13 more | implicated via orthology, IEA based on IRA1 (Sce), IRA2 (Sce), NF1 (Hsa), Nf1 (Mmu)
